Organism: Homo sapiens
Source: MSigDB 2026.2.Hs, BioCarta pathways

Members (25):
CHUK EIF2AK2 ELK1 FOS IKBKB IKBKG JUN MAP2K3 MAP2K4 MAP2K6 MAP3K1 MAP3K14 MAP3K7 MAPK14 MAPK8 MYD88 NFKB1 NFKBIA PGLYRP1 PPARA RELA TAB1 TLR3 TLR7 TRAF6

Set: BIOCARTA_TOLL_PATHWAY
Toll-Like Receptor Pathway. The innate immune response responds in a general manner to factors present in invading pathogens. Bacterial factors such as lipopolysaccharides (LPS, endotoxin), bacterial lipoproteins, peptidoglycans and also CpG nucleic acids activate innate immunity as well as stimulating the antigen-specific immune response and triggering the inflammatory response. Members of the toll-like receptor (TLR) gene family convey signals stimulated by these factors, activating signal transduction pathways that result in transcriptional regulation and stimulate immune function. TLR2 is activated by bacterial lipoproteins, TLR4 is activated by LPS, and TLR9 is activated by CpG DNA; peptidoglycan recognition protein (PGRP) is activated by peptidoglycan (PGN). The downstream signaling pathways used by these receptors are similar to that used by the IL-1 receptor, activating the IL-1 receptor associated kinase (IRAK) through the MyD88 adaptor protein, and signaling through TRAF-6 and protein kinase cascades to activate NF-kB and Jun. NF-kB and c-Jun activate transcription of genes such as the proinflammatory cytokines IL-1 and IL-12. Several recent reports have suggested that the functional outcomes of signaling via TLR2, TLR4 and PGRP are not equivalent. For example, while the LPS-induced, p38-dependent response was dependent upon PU.1 binding, the PGN-induced, p38 response was not. The intracelular receptor for PGN, PGRP is conserved from insects to mammals. In insects, PGRP activates prophenoloxidase cascade, a part of the insect antimicrobial defense system. Because mammals do not have the prophenoloxidase cascade, its function in mammals is unknown. However, it was suggested that an identical protein Tag7 was a tumor necrosis factor-like (TNF-like) cytokine. PGRP/Tag7 possesses cytotoxicity and triggers intranucleosomal DNA fragmentation in target cells in the same way as many known members of the TNF family. Fragmentation of DNA is one of the characteristics of apoptosis. The possibility that in another system, PGRP/Tag7 would induce NF-kB activation, as observed for TRAIL (TNF-related apoptosis-inducing ligand) receptors canot be ruled out.
